ABalppapppa
Caenorhabditis elegans, WormBase anatomy annotations

embryonic cell

Identifier: WBbt:0006463
Parent terms: is a embryonic cell

Genes expressed here (3):
- egl-18 (Putative transcription factor egl-18): WBPaper00004833 | enriched, WBPaper00061340
- elt-6 (Transcription factor elt-6): WBPaper00004833
- hcp-3 (Histone H3-like centromeric protein hcp-3): uncertain, WBPaper00005281

Genes expressed here: enriched, WBPaper00061340 (298):
aak-2, aat-3, adah-1, adt-1, agr-1, ajm-1, anoh-2, ark-1, arl-13, arl-6, arrd-4, asp-4, ast-1, atic-1, B0432.9, bbs-1, bbs-2, bbs-4, bbs-5, bbs-8, bbs-9, brd-1, btb-10, C01G10.5, C01G5.25,
C02B10.3, C02B10.4, C03B8.3, C03C10.2, C04A11.2, C09D4.1, C17E4.1, C17E4.19, C24H12.2, C27A2.8, C27A7.5, C28G1.2, C32B5.18, C33A12.3, C33A12.4, C37C3.17, C42D4.18, C43D7.8, C43H6.6, C48B4.3, C48D1.1, cank-26, cav-1, ccb-2, ccep-135,
ccep-290, cdap-2, cdh-12, cdh-3, cdk-1, ced-11, ceh-13, ceh-43, ceh-48, ceh-8, cfi-1, che-13, che-2, clc-6, cle-1, clec-266, cnt-2, coel-1, col-150, col-50, col-72, crb-1, crim-1, cutl-29, D1081.6,
daf-10, daf-19, daf-42, deg-1, del-2, dyf-1, dyf-11, dyf-13, dyf-17, dyf-2, dyf-3, dyf-5, dyf-7, dylt-2, E01A2.8, E01G4.5, efn-4, egl-1, egl-43, egl-46, enee-1, ethe-1, exc-9, F08D12.4, F11G11.4,
F19G12.11, F19G12.3, F21D9.11, F31B12.4, F40F4.7, F48E3.6, F48E3.9, F52B5.7, F52G3.1, F58D2.2, F58D2.3, F59B10.2, famh-161, fbxa-137, fbxb-100, fbxb-105, fbxb-107, fbxb-111, fbxb-115, fbxb-42, fbxb-43, fbxb-44, fbxb-45, fbxb-50, fbxb-63,
fbxb-69, fbxb-70, fbxb-75, fkh-8, flwr-1, fmi-1, gasr-8, gogo-1, grsp-2, H40L08.2, ham-1, hbl-1, hil-2, hil-3, hil-7, his-24, hlh-3, hmg-1.1, hmg-1.2, hmg-11, htz-1, ife-1, ift-139, ift-20, ift-81,
ifta-1, ifta-2, igcm-1, igcm-4, ilys-4, ins-2, ins-3, jbts-14, K02B12.2, K04F10.2, K07C11.10, kbp-2, kmo-2, knl-2, kola-3, lelo-3, lem-3, lgc-20, lin-15A, lin-17, lin-42, lin-5, lipl-7, lron-3, M01A8.1,
M01D1.12, M01G12.7, M01H9.5, M110.9, mab-20, madf-5, magu-2, maph-9, mapk-15, mec-6, met-1, mis-12, mks-1, mks-3, mks-6, mksr-2, mnk-1, mrp-6, ndrr-2, nlg-1, nphp-1, nphp-4, osm-12, osm-5, osm-6,
pac-1, plr-1, pmp-3, pold-2, pop-1, ptp-1, R01H2.8, R04A9.7, R07E5.17, R11G1.2, rab-10, rab-28, ral-1, rbbp-5, ref-2, rig-5, riok-1, rpi-2, rsa-1, rsa-2, sdz-10, sdz-9, sea-2, siah-1, skr-19,
skr-20, skr-21, sld-5, smu-2, snpn-1, sox-2, spp-22, srbc-33, srh-171, srh-172, srh-173, srr-2, str-81, swsn-9, syd-9, sysm-1, T01B10.5, T02C1.2, T02G5.3, T05B11.7, T09B4.5, T22C1.6, T23C6.4, T24F1.7, T27F7.12,
T28B8.1, tag-342, talp-3, tbb-4, tbcb-1, tctn-1, tmem-107, tmem-138, tmem-17, tmem-189, tmem-218, tmem-231, ubq-1, ugt-50, uig-1, unc-2, unc-83, unc-84, ver-3, W01C8.5, W04A8.3, wdr-60, wrm-1, xbx-1, Y105C5B.19,
Y116F11A.6, Y11D7A.3, Y17D7B.10, Y17D7C.6, Y17G9B.11, Y22D7AL.4, Y50C1A.2, Y50D7A.10, Y54F10BM.9, Y57G11B.6, Y58A7A.4, Y58A7A.5, Y64G10A.7, Y66A7A.9, Y75B8A.18, ZC21.10, ZC373.5, ZC443.2, zfp-3, ZK287.1, ZK512.1, ZK783.7, ZK930.6
